PKCE/Prkce
Mus musculus, PTMsigDB

Category: kinase substrate sites curated by PhosphoSitePlus

Substrates and sites (9):
- Gabrg2 (gamma-aminobutyric acid type A receptor, subunit gamma 2): S365
- Itgb1 (integrin beta 1 (fibronectin receptor beta)): T788; T789
- Nrip1 (nuclear receptor interacting protein 1): S102; S1003
- Nsf (N-ethylmaleimide sensitive fusion protein): S460
- O70468: S302; S273
- Prkd1 (protein kinase D1): S744; S748
- Stat3 (signal transducer and activator of transcription 3): S727
- Tnni3 (troponin I, cardiac 3): S24; S23
- Traf2 (TNF receptor-associated factor 2): T117
